Organism: Mus musculus
Source: Mouse Genome Informatics, Mammalian Phenotype annotations of single-gene genotypes

Genes whose perturbation gives this phenotype (53):
- Bbs1 (Bardet-Biedl syndrome 1): Bbs1<tm1Vcs>/Bbs1<tm1Vcs> PMID:23160237
- Cdkn1a (cyclin dependent kinase inhibitor 1A): Cdkn1a<tm1Tyj>/Cdkn1a<tm1Tyj> PMID:15067031
- Cdon (cell adhesion associated, oncogene regulated): Cdon<tm1Rsk>/Cdon<tm1Rsk> PMID:16648472; Cdon<tm2Rsk>/Cdon<tm2Rsk> PMID:16648472
- Chd7 (chromodomain helicase DNA binding protein 7): Chd7<Gt(S20-7E1)Sor>/Chd7<Gt(S20-7E1)Sor> PMID:20736290; Chd7<Gt(S20-7E1)Sor>/Chd7<+> PMID:20736290
- Cnr1 (cannabinoid receptor 1): Cnr1<tm1Map>/Cnr1<tm1Map> PMID:15266010
- Crmp1 (collapsin response mediator protein 1): Crmp1<tm1Pako>/Crmp1<tm1Pako> PMID:17121542
- Cux2 (cut-like homeobox 2): Cux2<tm1.1Nieto>/Cux2<tm1.1Nieto> PMID:18033766
- Dgcr8 (DGCR8, microprocessor complex subunit): Dgcr8<Gt(XG058)Byg>/Dgcr8<+> PMID:23719809
- Dmrta2 (doublesex and mab-3 related transcription factor like family A2): Dmrta2<tm1.2Fuma>/Dmrta2<tm1.2Fuma> PMID:23056351; Dmrta2<tm1Ejbd>/Dmrta2<tm1Ejbd> PMID:22923088
- Eml1 (echinoderm microtubule associated protein like 1): Eml1<heco>/? PMID:24859200; Eml1<tm1.2Ics>/Eml1<tm1.2Ics> PMID:31173351
- Ferd3l (Fer3 like bHLH transcription factor): Ferd3l<tm1Yono>/Ferd3l<tm1Yono> PMID:20460368
- Fmr1 (fragile X messenger ribonucleoprotein 1): Fmr1<tm1Cgr>/Fmr1<tm1Cgr> PMID:20386739
- Foxg1 (forkhead box G1): Foxg1<tm1M>/Foxg1<tm1M> PMID:12151532
- Gap43 (growth associated protein 43): Gap43<tm1Kmr>/Gap43<tm1Kmr> PMID:11161469
- Gdpd5 (glycerophosphodiester phosphodiesterase domain containing 5): Gdpd5<tm1.1Itl>/Gdpd5<tm1.1Itl> PMID:21943603
- Gfra3 (glial cell line derived neurotrophic factor family receptor alpha 3): Gfra3<tm1Adav>/Gfra3<tm1Adav> PMID:11585795
- Gnb1 (guanine nucleotide binding protein (G protein), beta 1): Gnb1<Gt(prvSStrap)4B8Yiw>/Gnb1<Gt(prvSStrap)4B8Yiw> PMID:20186915
- Gpr37l1 (G protein-coupled receptor 37-like 1): Gpr37l1<tm1.2Gtva>/Gpr37l1<tm1.2Gtva> PMID:24062445
- Hltf (helicase-like transcription factor): Hltf<tm1.1Arte>/Hltf<tm1.1Arte> PMID:23415230
- Hprt1 (hypoxanthine phosphoribosyltransferase 1): Hprt1<tm86(NR2E1,bEMS223)Ems>/Y PMID:22290436
- Id2 (inhibitor of DNA binding 2): Id2<tm1Mcha>/Id2<tm1Mcha> PMID:19109490
- Katna1 (katanin p60 (ATPase-containing) subunit A1): Katna1<tm1a(KOMP)Wtsi>/Katna1<+> PMID:31685876
- Katnb1 (katanin p80 (WD40-containing) subunit B 1): Katnb1<tm1a(EUCOMM)Hmgu>/Katnb1<tm1a(EUCOMM)Hmgu> PMID:25521379
- Kdm2b (lysine (K)-specific demethylase 2B): Kdm2b<tm1Nobu>/Kdm2b<tm1Nobu> PMID:21220025
- Kif20b (kinesin family member 20B): Kif20b<magoo>/Kif20b<magoo> PMID:24173802
- Kif26a (kinesin family member 26A): Kif26a<tm1.1Noh>/Kif26a<tm1.1Noh> PMID:19914172
- Lhx5 (LIM homeobox protein 5): Lhx5<tm1Lmgd>/Lhx5<tm1Lmgd> PMID:10325223
- Llgl1 (LLGL1 scribble cell polarity complex component): Llgl1<tm1.1Vv>/Llgl1<tm1.1Vv> PMID:15037549
- Lmnb1 (lamin B1): Lmnb1<tm1Yxz>/Lmnb1<tm1Yxz> PMID:22116031
- Lmnb2 (lamin B2): Lmnb2<tm1Ccof>/Lmnb2<tm1Ccof> PMID:20145110; Lmnb2<tm1Yxz>/Lmnb2<tm1Yxz> PMID:22116031
- Mcph1 (microcephaly, primary autosomal recessive 1): Mcph1<tm1.1Zqw>/Mcph1<tm1.1Zqw> PMID:21947081
- Mir34a (microRNA 34a): Mir34a<tm1.1Aven>/Mir34a<tm1.1Aven> PMID:22160706
- Ncor2 (nuclear receptor co-repressor 2): Ncor2<tm1Rsd>/Ncor2<tm1Rsd> PMID:17928865
- Neil3 (nei like 3 (E. coli)): Neil3<tm1Bjor>/Neil3<tm1Bjor> PMID:22065741
- Neurog2 (neurogenin 2): Neurog2<tm4Fgu>/Neurog2<tm4Fgu> PMID:18448566
- Nos3 (nitric oxide synthase 3, endothelial cell): Nos3<tm1Plh>/Nos3<tm1Plh> PMID:15305857
- Nr2e1 (nuclear receptor subfamily 2, group E, member 1): Nr2e1<frc>/Nr2e1<frc> PMID:22290436
- Pax6 (paired box 6): Pax6<tm2(Pax6_i5a,Pax2)Xzh>/Pax6<tm2(Pax6_i5a,Pax2)Xzh> PMID:23515312; Pax6<tm2.1(Pax6_i5a,Pax2)Xzh>/Pax6<tm2.1(Pax6_i5a,Pax2)Xzh> PMID:23515312
- Phox2b (paired-like homeobox 2b): Phox2b<tm1.1Heno>/Phox2b<+> PMID:22922260; Phox2b<tm2.1Heno>/Phox2b<+> PMID:22922260
- Prkab1 (protein kinase, AMP-activated, beta 1 non-catalytic subunit): Prkab1<Gt(RRR454)Byg>/Prkab1<Gt(RRR454)Byg> PMID:19217427
- Prnp (prion protein): Prnp<tm2Edin>/Prnp<tm2Edin> PMID:16492732
- Psen1 (presenilin 1): Psen1<tm1Shs>/Psen1<tm1Shs> PMID:12391611
- Ranbp1 (RAN binding protein 1): Ranbp1<Gt(S17-6E1)1.1Sor>/Ranbp1<Gt(S17-6E1)1.1Sor> PMID:25452572
- Rbl1 (RB transcriptional corepressor like 1): Rbl1<tm1Mru>/Rbl1<tm1Mru> PMID:15353549
- Smarca1 (SNF2 related chromatin remodeling ATPase 1): Smarca1<tm1.1Pick>/Smarca1<tm1.1Pick> PMID:22516202; Smarca1<tm1.1Pick>/Y PMID:22516202
- Sox11 (SRY (sex determining region Y)-box 11): Sox11<tm1.2Llei>/Sox11<tm1.2Llei> PMID:23483698
- Tdo2 (tryptophan 2,3-dioxygenase): Tdo2<tm1Tnak>/Tdo2<tm1Tnak> PMID:19323847
- Tert (telomerase reverse transcriptase): Tert<tm2.1Rdp>/Tert<tm2.1Rdp> PMID:21113150
- Trp53bp2 (transformation related protein 53 binding protein 2): Trp53bp2<tm1Xlu>/Trp53bp2<tm1Xlu> PMID:20619750
- Trpv1 (transient receptor potential cation channel, subfamily V, member 1): Trpv1<tm1Jul>/Trpv1<tm1Jul> PMID:15266010
- Tubb2b (tubulin, beta 2B class IIB): Tubb2b<brdp>/Tubb2b<brdp> PMID:23727838
- Wdfy3 (WD repeat and FYVE domain containing 3): Wdfy3<disc>/Wdfy3<disc> PMID:25198012
- Zbtb18 (zinc finger and BTB domain containing 18): Zbtb18<tm1Haok>/Zbtb18<tm1Haok> PMID:23395638

Further genes annotated to more specific terms (17):
Upf3b, Plxnb2, Sp9, Btg1, Tuba1a, Myt1l, Gdpd2, Ascl1, Sf3b4, Cyren, Copb2, Chmp1a, Nap1l1, Hecw2, Rbfox3, Pura, Bloc1s2

Phenotype: abnormal neuronal precursor proliferation
any anomaly in the ability of a neuroblast population to undergo rapid expansion by cell division
Identifier: MP:0004948
Synonyms: abnormal neuroblast proliferation; abnormal neuronal progenitor proliferation
Parent terms: is a abnormal neuron proliferation
Child terms with annotated genes: increased neuronal precursor proliferation (5); decreased neuronal precursor proliferation (14)
